# periodontal pocket

Organism: Mus musculus
Source: Mouse Genome Informatics, Mammalian Phenotype annotations of single-gene genotypes

a pathologic deepening of the gingival sulcus as a result of apical migration of the junctional epithelium and the destruction of alveolar bone and periodontal ligament fiber bundles

Genes whose perturbation gives this phenotype (2):
- Dspp (dentin sialophosphoprotein): Dspp<tm1Kul>/Dspp<tm1Kul> PMID:22934831
- Sack1h (scaffolding CK1 anchoring protein H): Fam83h<tm1.1Jpsi>/Fam83h<tm1.1Jpsi> PMID:26788537

Identifier: MP:0030490
Synonyms: periodontal pockets
Parent terms: is a abnormal periodontium morphology
